Set: PMC10540449__F3
Species: Homo sapiens
Database: Harmonizome dataset PFOCR Pathway Figure Associations 2024
Description: BMP signaling in the development and regeneration of tooth roots: from mechanisms to applications (Pathway Figure Optical Character Recognition, )
Study: PMC10540449
Link: https://pfocr.wikipathways.org/figures/PMC10540449__F3.html
Set type: pathway
Association: protein-pathway associations extracted from figures in published literature
Measurement: association by literature curation

Genes (13):
ACVR1 APC BMPR1A CTNNB1 DKK1 DSPP GSK3B IBSP KLF4 SMAD1 SMAD4 SMAD5 SMAD9
